Organism: Homo sapiens
Source: Gene Ontology annotations
Aspect: biological process
Evidence codes: IBA biological aspect of ancestor; IEA electronic annotation; IMP mutant phenotype; NAS non-traceable author statement

Genes annotated directly (21):
- MKS1: involved in, NAS PMID:22179047
- CC2D2A (coiled-coil and C2 domain containing 2A): involved in, NAS PMID:22179047; IBA; IEA
- TCTN1 (tectonic family member 1): involved in, NAS PMID:22179047; IBA; IEA
- NPHP1 (nephrocystin 1): involved in, NAS PMID:28401750
- TMEM237 (transmembrane protein 237): involved in, NAS PMID:22179047
- NPHP4 (nephrocystin 4): involved in, NAS PMID:28401750; IBA
- CEP290 (centrosomal protein 290): involved in, NAS PMID:28401750
- TCTN2 (tectonic family member 2): involved in, NAS PMID:22179047; IBA; IEA
- AHI1 (Abelson helper integration site 1): involved in, NAS PMID:22179047
- B9D2 (B9 domain containing 2): involved in, NAS PMID:22179047
- MAPK15 (mitogen-activated protein kinase 15): involved in, IMP PMID:29021280
- TMEM67 (transmembrane protein 67): involved in, NAS PMID:22179047
- TCTN3 (tectonic family member 3): involved in, NAS PMID:22179047
- RPGRIP1L (RPGRIP1 like): involved in, NAS PMID:28401750
- CC2D2B (coiled-coil and C2 domain containing 2B): involved in, IBA
- TMEM231 (transmembrane protein 231): involved in, NAS PMID:22179047
- B9D1 (B9 domain containing 1): involved in, NAS PMID:22179047
- TMEM216 (transmembrane protein 216): involved in, NAS PMID:22179047
- IQCB1 (IQ motif containing B1): involved in, NAS PMID:28401750
- TMEM17 (transmembrane protein 17): involved in, NAS PMID:22179047
- TMEM107 (transmembrane protein 107): involved in, NAS PMID:22179047; IBA; IEA

Complexes and other annotated entities (3):
- CEP290 (centrosomal protein 290): involved in, NAS PMID:28401750
- MKS transition zone complex: involved in, NAS PMID:22179047
- NPHP transition zone complex: involved in, NAS PMID:28401750

Further genes annotated to more specific terms (1):
SPATA7

GO term: protein localization to ciliary transition zone
A process in which a protein is transported to, or maintained in, a location within a ciliary transition zone.
Identifier: GO:1904491
Synonyms: protein localisation in ciliary transition zone; protein localisation to ciliary transition zone; protein localization in ciliary transition zone
Parent terms: is a protein localization to cilium
Child terms with annotated genes: protein localization to photoreceptor connecting cilium (1)
